Organism: Homo sapiens
Source: miEAA, miRPathDB GO Molecular function mature

microRNAs (5):
- hsa-miR-3191-5p
- hsa-miR-6758-3p
- hsa-miR-374a-5p
- hsa-let-7g-3p
- hsa-let-7a-2-3p

microRNA set: butyrate-CoA ligase activity
